Transcription factor: PRDM4 (PR/SET domain 4)
Species: Homo sapiens
Database: ChEA3 tissue library, innate immunity
Content: genes co-expressed with the factor in samples of this tissue

Co-expressed genes (299):
ZDHHC5, SLC71A2, UBE3C, SCYL2, SMG8, TRIP12, INO80, CHUK, SMCR8, ADIPOR2, TRAPPC10, ATXN1L, ALX3, UPF1, BAHD1, ZNF137P, ATP2A2, DLST, CCNYL1, UBN1, EFCAB14, RANBP9, SMARCD1, UBQLN1, PPFIA1,
SLC6A6, TAF5L, MTOR, CERS2, OGDH, IQGAP1, EFR3A, C5orf22, LARP4B, LYN, ZBTB34, ISY1-RAB43, SEC23IP, MORC3, CNNM4, WASHC5, PRPS1P2, USP25, ELF1, WAPL, UBP1, FMC1-LUC7L2, KLF13, VPS37A, KHNYN,
SLAIN2, SEC24A, RIC1, PLEKHB2, PRKAA1, CAST, SLC25A24, HMGXB3, AMBRA1, MTPN, ATP11B, ICE1, CNOT1, NUP153, ASXL2, PDCD6IP, EPAS1, PATL1, ANKHD1-EIF4EBP3, RAB10, DNAJC13, MAN1A1, ELF4, SHLD2, AMD1,
ATMIN, VPS26A, AC084219.2, TXNRD1, USP19, DESI2, NEK7, ARFGEF2, FAM91A1, SEC23B, MAPK1, SPTY2D1, CTD-2561J22.2, CNOT11, GNS, FBXL14, PDPK1, TMEM127, ZZEF1, ZSWIM8, NUP98, ABCB10, WASHC4, ADAR, OSBP,
NRBP1, RNF10, PCYT1A, ZSWIM6, SLC25A30, PARP4, RECQL, ATF6, RASSF3, RP11-343C2.11, OSGIN2, HIRA, PIK3AP1, CTA-253N17.1, RP11-438J1.1, PTBP1, ATP1A1, CPT1A, GANAB, DDI2, MED13, IGF2R, MCMBP, AL109923.1, SMURF1,
GOLGA8H, MADD, CHM, BLTP3A, NMT1, KCTD9, TMED5, HIC2, DNM2, FAM120A, ARF3, FAM13B, PHF8, GNPTAB, TAB2, ATXN7L3, TGOLN2, HNRNPA1P59, COPB1, NSF, C6orf120, LRRC59, CPSF7, NPLOC4, SUSD1,
FBXO28, RAD23B, ETF1, B3GNT2, CD46, SFMBT2, SH2B3, SAP130, ZBTB2, AREL1, MTFR1, USP32, AC006449.1, AC006449.2, MYH9, USO1, TRAPPC8, NFYA, RAB5C, ANO6, RRBP1, FBXO33, SNX1, FLII, PPP2R5A,
MSN, KCTD5, ASB7, CD164, ZBTB40, UBE2Q1, NUP205, ILRUN, TASOR2, CDV3, CNDP2, PTPRJ, SNX12, PPP1R3D, ZFYVE26, GBF1, PIGCP1, DNAJC14, MTRR, EIF4G1, AP3B1, SEC24D, SRXN1, SEPTIN10, LPCAT3,
STRN, KDM2A, SRGAP2D, IP6K1, TCP11L1, ELOA, ENPP4, SNX19, RPS6KA3, EMILIN2, DHX8, API5, BRPF3, QRICH1, FMNL2, SLC30A1, VPS54, GGA3, RP11-453E17.3, PSME4, ZFP91, WBP11, KIF13B, SACM1L, GPD2,
CCDC87, RP11-326C3.16, ZBTB9, BRD2, RP11-717K11.2, WDR1, NPC1, RNF111, WBP1LP2, RNF13, EHD4, RAPGEF1, PPTC7, PIK3R5, ABHD4, GPBP1L1, ZNF319, OSTM1, OPN3, TADA2B, RP4-730K3.3, TMBIM1, MAGT1, POGK, ERAP1,
POLG, M6PR, ATP13A3, SLC30A5, UBR4, TFCP2L1, BZW1P2, XPO6, SMG5, STAT6, XRN2, VN1R83P, NPTN, OSBPL11, SIRPA, ENTPD5, ZBTB22, PSEN1, CUL2, RNPEP, RANBP10, SEC24B, TNKS2, TAP2, MAML1,
TPM3, LINC02693, GOLGA5, LHFPL2, AHCTF1, MICB, TRPC4AP, PCDHGB5, LARP4, NRP2, FMN1, SLC31A1, TGFBRAP1, GTF2H3, GORAB, ATP11C, MAP2K4, ITCH, DAPK1, CTSL, NOTCH2, RP11-529K1.3, THAP12, AQR
